Organism: Mus musculus
Source: RegNetwork

Targets (5):
- Cdk5 (cyclin dependent kinase 5)
- Irs1 (insulin receptor substrate 1)
- Foxp3 (forkhead box P3)
- Cdk1 (cyclin dependent kinase 1)
- Cdk2 (cyclin dependent kinase 2)

Regulator: H1f0 (H1.0 linker histone)
